GO term: lipopolysaccharide binding
Species: Gallus gallus
Database: Gene Ontology annotations
Description: Binding to a lipopolysaccharide.
Identifier: GO:0001530
Synonyms: LPS binding
Parent terms: is a lipid binding; is a carbohydrate derivative binding
Aspect: molecular function
Evidence codes: IBA biological aspect of ancestor; IDA direct assay; IEA electronic annotation; IMP mutant phenotype

Genes annotated directly (5):
- TLR4 (toll like receptor 4): enables, IBA; IEA
- Q9PRS8: enables, IDA PMID:18258195
- CATH1 (cathelicidin 1): enables, IMP PMID:16326712; IDA PMID:18844294; IBA
- TRIL (TLR4 interactor with leucine rich repeats): enables, IBA; IEA
- CATH2 (cathelicidin 2): enables, IMP PMID:16326712; IBA

Genes annotated directly: enables, IEA (11):
A0A8V0XYT9 DROSHA HSPD1 LY96 NINJ1 NR4A1 P2RX7 PSMA1 PTAFR SCARB1 TF

Genes annotated directly: enables, IBA (5):
- CATHB1 (cathelicidin B1)
- ZRANB2 (zinc finger RANBP2-type containing 2)
- CATH3 (cathelicidin 3)
- CD14 (CD14 molecule)
- LOC419276 (bactericidal permeability-increasing protein-like)
